cell motility involved in cerebral cortex radial glia guided migration
Canis lupus familiaris, Gene Ontology annotations

The movement of a cell along the process of a radial glial cell involved in cerebral cortex glial-mediated radial migration.

Identifier: GO:0021814
Synonyms: cell locomotion involved in cerebral cortex glial-mediated radial migration
Parent terms: is a cell motility; part of cerebral cortex radial glia-guided migration
Child terms with annotated genes: modulation of microtubule cytoskeleton involved in cerebral cortex radial glia guided migration (3)
Aspect: biological process
Evidence codes: IEA electronic annotation

Genes annotated directly (1):
- DAB2IP (DAB2 interacting protein): involved in, IEA

Further genes annotated to more specific terms (3):
SUN1, SRGAP2, SUN2
